Organism: Homo sapiens
Source: ChEA3 tissue library, lymphatic
Content: genes co-expressed with the factor in samples of this tissue

Co-expressed genes (300):
SPNS2, TM4SF1, JCAD, TUBB6, DOCK6, DLL4, ERG, TEK, TIPE3, MYCT1, CNN3, APP, CAV2, ARAP3, CDC42EP5, PECAM1, CDH5, FKBP9, CLEC14A, GNG12, SEPTIN10, SHE, CAVIN1, S100A16, SASH1,
FERMT2, TEAD2, ARMCX1, EFNB2, LAMA4, WWTR1, ARHGEF17, SCHIP1, WFS1, FZD4, RBMS2, ECSCR, NHSL2, MYZAP, FGD5, PROX1, RIN2, TAL1, ACVRL1, BMP2, DIPK2B, YES1, PTK2, RP11-382A20.3, AKAP12,
PARVA, HOXD9, WWC2, FEZ2, LRCH2, DLC1, SH3D19, GPR161, CPNE2, GNG11, JAG1, BACE2, CDH13, GPRC5B, CNRIP1, LDB2, A4GALT, CTTN, MPDZ, AC009336.19, CAMSAP2, AFAP1, KLHL4, IPO11, ARHGEF15,
CTNNA1, NRP2, RNF148, RHOJ, LATS2, PRXL2A, PTPN14, PLS3, PRTFDC1, LRP5, PCDHGB7, MRC1, SMTN, MMRN2, ADGRL4, ARHGAP21, TMEM255B, RHOBTB1, KANK3, NCKAP1, EXT1, FBXL7, SAMD4A, CTDSPL, BCAR1,
DOCK4, STX12, MSRB3, COL4A1, TSPAN9, ITGA2, FBLIM1, GJA4, SCARF1, FLRT2, FAM171A1, FLNC, EOGT, NXN, TJP1, MYO1C, MID1, TCF15, DUSP3, ID3, C1QTNF5, COLEC12, CCDC149, KDR, CD9,
PPIC, WASF3, ADGRF5, UACA, NUAK1, NHSL1, PALM, PRRG1, CGNL1, EMCN, CRK, GNA11, CORO1C, TM4SF18, KLHL3, EPHB4, ARRB1, NID1, LEPR, SEPTIN5, KCTD15, KIF13A, KIF1C, CRIM1, ST6GALNAC3,
ACSS2, CABLES1, STOX2, RAI14, VKORC1L1, AFAP1L1, ADGRA2, CRTAC1, PCDHB7, NACAD, PLA2G4C, MXRA7, PHLDB2, ITGA6, SOX17, HSPG2, LAMB2, RBFOX2, RASIP1, GNS, NYAP1, ZNF697, CLDN5, SH3BGRL2, TIE1,
ANO10, GJA1, BMP6, COL4A2, ZNF521, SMAD9, TUSC1, ARHGAP29, TBC1D8, ME3, CNTNAP3B, FABP5, LYVE1, PTPRE, DOCK9, CD151, CARD10, VAMP3, SOX18, RPS6KA2, PARD6G, PCDHGA2, PODXL, NUDT4, PDIA5,
PROCR, C3orf36, EPHA2, PXDN, BMX, CIMAP1D, NFIB, AFDN, PALMD, SULF2, FLT1, ZNF423, DPY19L1, CFL2, PLK2, DCUN1D3, CTNND1, CAVIN2, LYPD6, MSANTD3, PXDC1, FLT4, TXNDC5, FAM171B, CARD6,
CAV1, BST1, PTGFRN, TMEM109, GJC2, P4HA3, FSCN1, LIMS1, NRARP, DNAJB4, TGFBR2, CYFIP1, LRP6, TLL1, PGAP4, TBX1, SEMA6B, NBL1, RASSF8, RP11-322E11.6, DCHS1, LRRC8A, TFF3, CD93, MCFD2,
MYH10, PPM1F, CALCRL, PIEZO2, RGS3, NOVA2, HYAL2, CADPS2, RNF133, DAB2, DOCK1, TRIM16, CD34, THSD1, PALD1, ACTN1, KBTBD11, MYO1D, LAMC1, TSPAN12, LOX, AC073621.2, PLSCR4, SHB, ACE,
SOCS6, PDLIM5, ROCK2, CDK2AP1, AMOTL2, GALNT18, PPP2CB, ANXA2, PLAAT3, PAM, EPB41L2, PLPP3, TEAD4, PPFIBP1, ITSN1, ARHGEF37, CCDC71L, MID2, PDGFB, SYNPO, BCAM, GPIHBP1, THBS1, FZD6, SNX7

Transcription factor: BCL6B (BCL6B transcription repressor)
